Organism: Homo sapiens
Source: miEAA, miRPathDB GO Biological process mature

microRNAs (24):
- hsa-miR-145-5p
- hsa-miR-155-5p
- hsa-miR-142-3p
- hsa-miR-574-3p
- hsa-miR-223-3p
- hsa-miR-146a-5p
- hsa-miR-200a-5p
- hsa-miR-300
- hsa-miR-200c-3p
- hsa-miR-34a-5p
- hsa-miR-23b-3p
- hsa-miR-125a-5p
- hsa-miR-214-3p
- hsa-miR-3177-3p
- hsa-miR-27a-5p
- hsa-miR-200a-3p
- hsa-miR-29b-1-5p
- hsa-miR-135a-5p
- hsa-miR-126-3p
- hsa-miR-181a-5p
- hsa-miR-625-3p
- hsa-miR-22-3p
- hsa-miR-203a-3p
- hsa-miR-125b-1-3p

microRNA set: tissue remodeling
